Cell type: Multipotential progenitor cell, Blood
Species: Mus musculus
Database: CellMarker 2.0
Papers: Putative cell type discovery from single-cell gene expression data. Nature methods 2020 (PMID 32424270)
Tissue: Blood
Condition: normal

Marker genes (2):
- Cd34 (CD34 antigen): experiment (PMID 32424270)
- Flt3 (FMS-like tyrosine kinase 3): experiment (PMID 32424270)
